Organism: Homo sapiens
Source: Harmonizome dataset HMDB Metabolites of Enzymes
Set type: metabolite
Association: protein-metabolite associations by manual literature curation
Measurement: association by literature curation

Genes (34):
- APOA1 (apolipoprotein A1)
- APOA4 (apolipoprotein A4)
- APOA5 (apolipoprotein A5)
- APOB (apolipoprotein B)
- APOC3 (apolipoprotein C3)
- APOE (apolipoprotein E)
- CD36 (CD36 molecule (CD36 blood group))
- CEL (carboxyl ester lipase)
- CES1 (carboxylesterase 1)
- CETP (cholesteryl ester transfer protein)
- CPT1A (carnitine palmitoyltransferase 1A)
- CPT1B (carnitine palmitoyltransferase 1B)
- CPT2 (carnitine palmitoyltransferase 2)
- DGAT1 (diacylglycerol O-acyltransferase 1)
- DGAT2 (diacylglycerol O-acyltransferase 2)
- LIPA (lipase A, lysosomal acid type)
- LIPC (lipase C, hepatic type)
- LIPE (lipase E, hormone sensitive type)
- LIPF (lipase F, gastric type)
- LIPG (lipase G, endothelial type)
- LPL (lipoprotein lipase)
- MGLL (monoglyceride lipase)
- MOGAT1 (monoacylglycerol O-acyltransferase 1)
- MOGAT2 (monoacylglycerol O-acyltransferase 2)
- MOGAT3 (monoacylglycerol O-acyltransferase 3)
- MTTP (microsomal triglyceride transfer protein)
- P4HB (prolyl 4-hydroxylase subunit beta)
- PLB1 (phospholipase B1)
- PNLIP (pancreatic lipase)
- PNLIPRP1 (pancreatic lipase related protein 1)
- PNLIPRP2 (pancreatic lipase related protein 2 (gene/pseudogene))
- PNPLA3 (patatin like domain 3, 1-acylglycerol-3-phosphate O-acyltransferase)
- PNPLA4 (patatin like domain 4, phospholipase and triacylglycerol lipase)
- SLC27A1 (solute carrier family 27 member 1)

Gene list: TG(20:4(5Z,8Z,11Z,14Z)/20:1(11Z)/22:2(13Z,16Z))
Link: http://www.hmdb.ca/metabolites/HMDB54134
